Relations of Homo sapiens ENHO in MSigDB transcription factor motif sets, through Pathway Commons

ENHO has its expression controlled by DBP; E2F1; FOXA1; GCM1; GTF3A; LEF1; MAZ; NHLH1; SP1; SP3; TCF3; ZBTB14; ZEB1.